# nephronophthisis 3

Organism: Mus musculus
Source: Alliance of Genome Resources disease annotations
Evidence codes: IEA electronic annotation; TAS traceable author statement

A nephronophthisis that has material basis in homozygous or compound heterozygous mutation in the NPHP3 gene on chromosome 3q22.

Associated genes (1):
- Nphp3 (nephronophthisis 3 (adolescent)): implicated, TAS (Nphp3<pcy>) PMID:12872122; TAS PMID:18371931 | implicated via orthology, IEA based on NPHP3 (Hsa)

Identifier: DOID:0111114
Synonyms: adolescent nephronophthisis; NPH3; NPHP3
Parent terms: is a nephronophthisis
